Organism: Nakaseomyces glabratus CBS 138
Source: Gene Ontology annotations
Aspect: biological process
Evidence codes: IEA electronic annotation

Genes annotated directly (1):
- GCN2 (serine/threonine-protein kinase GCN2): acts upstream of or within, IEA

GO term: G1 to G0 transition
A cell cycle arrest process that results in arrest during G1 phase, whereupon the cell enters a specialized resting state known as G0 or quiescence.
Identifier: GO:0070314
Synonyms: establishment of cell quiescence; G1/G0 transition
Parent terms: is a cell cycle process
